Phenotype: Reduced factor IX activity
Species: Homo sapiens
Database: Human Phenotype Ontology gene annotations
Description: Decreased activity of coagulation factor IX. Factor IX, which itself is activated by factor Xa or factor VIIa to form factor IXa, activates factor X into factor Xa.
Identifier: HP:0011858
Synonyms: Low factor IX activity
Parent terms: is a Abnormal factor IX activity

Genes with this phenotype in their diseases (6):
- MGAT2 (alpha-1,6-mannosyl-glycoprotein 2-beta-N-acetylglucosaminyltransferase): MGAT2-congenital disorder of glycosylation (OMIM:212066)
- F9 (coagulation factor IX): hemophilia B (OMIM:306900, 31/31)
- SLC37A4 (solute carrier family 37 member 4): congenital disorder of glycosylation, type IIw (OMIM:619525, 4/6)
- GGCX (gamma-glutamyl carboxylase): vitamin K-dependent clotting factors, combined deficiency of, type 1 (OMIM:277450, 4/4); body skin hyperlaxity due to vitamin K-dependent coagulation factor deficiency (OMIM:610842, 5/5); Hereditary combined deficiency of vitamin K-dependent clotting factors (ORPHA:98434, frequent)
- PMM2 (phosphomannomutase 2): PMM2-CDG (ORPHA:79318, occasional)
- VKORC1 (vitamin K epoxide reductase complex subunit 1): Hereditary combined deficiency of vitamin K-dependent clotting factors (ORPHA:98434, frequent); vitamin K-dependent clotting factors, combined deficiency of, type 2 (OMIM:607473)
